ASCL1 (achaete-scute family bHLH transcription factor 1)
Homo sapiens, ChEA3 tissue library, muscle

Content: genes co-expressed with the factor in samples of this tissue

Co-expressed genes (300):
ACSM1, DHDH, CIR1P2, XRCC6P1, FOXJ1, NPBWR1, TUBB8P7, NLRP7, TARM1, NHLH1, U82695.5, PLA2G12B, LL0XNC01-16G2.1, RP11-529A4.12, FMR1NB, HSPD1P10, HTR3C, CRYBA4, TUBB8, EVPLL, ALOXE3, LGI3, NSG2, CABP2, OC90,
TCERG1L, LHX5, DMRTB1, HCG4P8, OR7E35P, TEX19, RP11-751L19.1, TMEM95, TRIML2, OR7E11P, RPS5P7, CRYBB2, CCDC187, RP1-102G20.2, RP11-358N4.3, KRTAP10-4, TIGD3, CHRNA2, HLA-G, NANOS2, KRTAP10-7, ATP2B3, PNLDC1, VCX3A, AP000593.5,
RP11-358N4.6, CFAP144P1, TNK1, DRD5, CRLF2, ERICH5, RP1-37N7.5, PRR30, HSPA6, TPSP2, TUBB8P8, TEX14, GARIN3, VCX, HMGB1P26, PRSS55, TRIM64DP, OR14I1, CD1A, CFAP53, AP000648.6, THOC6, SERINC4, PRSS29P, GALNT9,
MRGPRX2, GLT6D1, DEDD2, SERPINC1, RLN3, RIPPLY1, RP11-505O17.1, KRT18P3, KRT78, MYLKP1, CFAP43, DNMT3L, EDN2, NUDC, KIAA0319, HSPH1, SLC25A41, ATP8A2, KRTAP10-3, GRM8, STX3, RSPH10B2, FAM90A1, SALL3, GLOD5,
TEKT1, NRG3, NAP1L4P2, DNAAF3, LHX8, SERTM1, PUDPP3, MAS1, CTC-429C10.7, GABRA2, DNAI2, TEKT3, SCGB1D4, C4orf50, RP11-720N19.1, DUSP5P2, TAS2R2, RSRC2, DHX34, ORC6, TYRO3, ADCY10, ISL1, SSTR3, ZBTB46,
ZFAND2A, CNTN6, DNAH17, CEACAMP3, CTSV, FBXO47, SLC25A5P4, C2orf78, PPP1R17, UCP1, SERPINA7, BTN1A1, KLK6, ARL14, AL590235.1, CRY1, CSRP2, VSTM1, IMPDH1P10, ZBBX, CTB-60E11.11, DAZL, HSPA7, MTND5P11, KRT18P16,
PRM1, KCNN2, IFNL2, MDGA2, RCC2P3, KRTAP19-5, DPP10, C9orf57, AC114814.2, TMPRSS9, MRGPRX1, RP11-309L24.6, RP11-434D2.11, LGI2, CHORDC1, PLK5, PHOX2B, MTND4P24, ARSH, SPZ1, TUBB7P, ATF7IP2, IGBP1P4, RP11-313I2.7, GPR143,
PTPRZ1, FAM133A, ASPG, CPXM1, STIP1, CACFD1, RP11-10A2.1, KRTAP24-1, TAC3, TRIML1, IPCEF1, RDH12, MOGAT2, LELP1, AMYP1, GCK, TNN, SLC39A12, AC010980.2, DMRTC1B, ISYNA1, GRIN2A, ZNF738, ASGR1, PCDHA10,
RBM23, ASNSP6, SPMIP7, SCN11A, PCDHB15, RP11-616M22.9, LRRC4C, NOL4, CTXN2, TNP2, PCDHAC2, TMEM141, SSX4, SSX4B, ZNF702P, IL31, PLEKHG4B, UGT2B11, SPINT2, LRRTM1, FOXR2, NAALAD2, PNOC, CRISPLD1, TNR,
RP11-504E21.1, OR6D1P, CFAP90, CFAP57, CACNA1B, C7orf57, CADM4, KCNK10, GGTLC3, SYT5, DRC7, KRT18P50, PTPRT, TULP2, CARD11, TMEM185A, MEIOSIN, SHC2, MMP25, MARK2P11, PPP1R15A, RP11-599B13.9, CGNL1, CYP7A1, CHRNA4,
C1QTNF6, C8B, SPINDOC, SLC17A8, BEX1, CTC-661I16.2, MGAT3, DACH2, NSUN7, NXPH2, TMEM132E, BFSP1, TMEM229A, OPN1MW2, MGAT5B, ARHGAP44, GRIA4, GABRB3, DPF2, PPP2R2B, CHORDC2P, RIPPLY2, KLHDC8B, COL2A1, PDE6B,
MEPE, ASH2L, RP6-43L17.2, MAEA, F13B, QPRT, HUNK, ZNF428, ELAVL4, NLGN3, ALDH7A1, PGBP, RHPN2, STOX2, GABRA1, WDR72, DKKL1, HAPLN4, ADAM30, SLC12A5, PCDH7, SPATA31D4, CYP2B6, CELF3, ITM2C
